# KDM5B (lysine demethylase 5B) (part 3 of 5)

Organism: Homo sapiens
Source: TFLink, small- and large-scale evidence

Targets, continued:
DUSP23, ZC3H3, RP2, NPY1R, RPS14, RBKS, IER3IP1, CCT2, GALNT15, STOX1, HIRIP3, CPSF6, RMND5B, UBQLN4, FRS3, TAF9B, ZNF771, SLC6A12, SSR3, YIPF5, TAS2R14, CXorf58, NDUFS2, MT-ND4, ZNF346,
MCFD2, CASP9, MVB12B, CKS2, MYO15B, CDV3, TNIP1, KCNA7, CECR2, COMTD1, CITED2, C5, TMEM39A, TMEM45A, ERBB4, ATL3, PDGFD, ST18, ZNF600, AKR1C1, PCMTD2, SCNN1D, KDM8, ASGR1, PSEN2,
NOL4L, FHAD1, UBAC2, ZSCAN12, MRPS33, H1-1, AP4B1, SLC30A2, EPHB2, SLC9A5, SPACA9, ALKBH5, TTC17, LONRF1, ZNF670-ZNF695, ZC3H15, ZNF788P, BLCAP, NCBP1, PM20D1, VCL, SNRK, DAZAP2, MRPS30, HRH1,
GCNT3, AURKB, TAP1, TMEM145, PTBP3, DOCK11, ATF7, ANKRD33B, TARS3, MYCL, WDR55, HDDC2, ANKRD30B, TERB1, S100B, USB1, SFTA3, SRC, ANKRD62, SLC35E2A, GGH, EPHX3, F5, KCNJ13, ATP6V0A4,
DDOST, SEMG2, SFXN3, SLC26A11, KIN, CENPX, PTGFRN, B4GALT5, GTF3C5, TMEM69, ELAPOR2, SPTLC1, ZCCHC12, ETHE1, MYL9, ARCN1, NME5, LNX1, LRRN4, HS3ST1, WDR86, BRCA2, CDCA3, ISG20, PCDH15,
EGFL8, AGRN, KRTAP10-10, RIPOR3, ZC3H12D, PPP6R1, SLC4A8, EMD, HPX, PXDC1, SLC47A2, MADD, OR13J1, MED15, IFT74, PRMT2IP, PAPPA, TMEM41A, SELENOI, CNTN1, ZNF625, TRIM63, UBL5, ODC1, DPY19L4,
DLC1, FAM13A, RER1, CCNI, KCNIP2, WIPI1, SPACA5, ETNPPL, LRRN4CL, ARHGEF4, NSMF, MPC1, SLFN11, SLC13A5, GPATCH2L, BIN3, CNTLN, PRKAR1B, NAP1L4, FER1L5, SETD7, LRRC3, PIK3CD, ZNF207, IL7R,
SHROOM1, ARHGEF16, COL27A1, FBXO34, MRPL40, PRSS35, TMED5, LDHB, RGMA, CHCHD2, OAF, CCDC13, ATP13A3, DEFA5, DHFR2, GFI1B, DRD1, ATAD3C, NACAD, CRACDL, FHOD1, GNB1L, LTBP4, PITPNA, GALT,
CCDC136, GTF2H4, SMIM30, EXOC1, ENPP4, ATAD2, DPP6, HAGHL, AAAS, CTNNBL1, PPP2R3A, USP25, AKR1E2, TCTN1, SUGP1, DKKL1, KIAA1671, UTP20, PABPC1, HACD4, TAPBPL, KLKB1, B4GAT1, SH3GL3, CRISPLD2,
MESP2, ZNF763, NECAP1, AGTR1, NDUFA5, ZNF624, ZDHHC8, CYB561D2, IQSEC1, KLK1, DCTD, H2BC13, KIT, NAT10, MID1, GNAO1, ERLIN2, FLVCR1, EGR4, COL6A1, GLP1R, KDM6B, CASP2, PES1, LENEP,
JAK3, BEND3, CCNJ, AP5B1, GALM, MMUT, AGMO, ADTRP, NCEH1, ECHDC2, CSF1R, MED28, EYA3, TRAPPC9, THBS3, FOXL3, REG1B, C1QTNF8, CLHC1, ZNF234, PABPC4, TPP2, PGAM1, NCKIPSD, GOLM2,
SPTLC3, TSPAN4, PPARGC1B, CERCAM, STK10, QKI, KCTD18, BTN2A2, FAM135B, COLEC11, PLPP4, FGF8, SUDS3, CDK15, CERKL, TXNL4A, SDHC, IARS2, RAPGEF6, NEDD1, SDF2L1, KLLN, HEATR4, ALDH2, SMARCD2,
KHDRBS3, FAM161A, SOCS3, MBTPS2, ASCC2, SCN1B, BCL7C, MGAT4C, PODNL1, C8orf44, LONP2, PTGS1, ALDOC, LAS1L, COQ9, TTC36, FBXO47, HOXC9, NPFF, RPL36A-HNRNPH2, PTPRZ1, LYRM9, XPO7, TXLNG, LRP11,
STAM, ICAM3, HSPA9, CTXN2, GSTM1, DNASE2, JAK2, TSSK2, TTC9, MRAP, FYRD1, ZNF572, RPL10L, ZNF358, MGAT5B, FAM76A, COQ10A, HMGXB4, LAMA4, FGFRL1, CERS1, BPGM, TTLL9, F2R, HLA-B,
TRIM11, FOXN4, LRFN2, CCDC169, DRAM2, MASTL, EOLA2, EOGT, NRK, PON2, SWSAP1, CDON, TMEM132B, PDE6G, WDR13, QNG1, BMPR1A, HNMT, CTBS, POLR3C, ENDOV, SYT10, CEP41, BRCA1, KCNF1,
SKAP1, KCTD20, TJP1, TRDMT1, CARMIL3, KGD4, IFI16, ARHGEF25, KLHL2, KLC4, DCK, ZNF396, ARHGAP24, CTBP1, TRIM37, EFHD2, TLCD3B, ALDH1A2, SLC30A3, GNL3, MGMT, ZNF189, TMEM63A, TYRO3, BACH1,
HOXA9, ASB7, GTPBP1, DUSP10, KPNA3, HSPA12A, EIF4E2, CACHD1, RAP2C, CYTIP, LTF, MARF1, FAM220A, HSPB2-C11orf52, WWOX, ELF1, TMEM74B, FHL2, ARPC4-TTLL3, CT45A10, RRP36, DYM, IGDCC4, IKZF3, DNAH6,
ESRRG, TRIM67, HEYL, NAA20, SAA1, ZNF569, ANKRD65, NAGA, PLEKHA3, BRI3, SRRT, CEP44, GNA11, EXO5, WARS1, VGLL4, DENND5B, RPL24, RAD54L2, FAM187A, SLC25A33, OTUD1, LRRC41, RASSF3, POLR1E,
NLRP10, SPNS1, LYPD3, CFAP73, ZDHHC20, WRAP73, YKT6, DNAJA1, TMEM256-PLSCR3, SLC33A1, YPEL4, ZNF746, SCN9A, STAU1, RBM42, CCNYL1, ST8SIA6, LARS2, PPP4R2, SNIP1, NDUFB4, DDB1, TLR6, NRBP2, PCP4,
PTRH2, UQCR10, C12orf71, SCAF11, RAC3, IGLV3-10, CIMAP1D, ARL6, LRATD1, AP1M2, CDC73, ZIC5, POMT2, SOCS5, MACROD2, SLC16A12, DDX47, TMEM170A, TEF, BRK1, RNF145, NDUFS7, RAB4B, SNRNP27, GULP1,
IQCC, ANKEF1, MSH6, DDRGK1, CYP1A1, SRSF4, UMPS, OGFR, ATP5ME, ALCAM, MICOS10-NBL1, SLC30A1, HEATR3, FOXR1, NCSTN, TEX261, KLHDC7B, REM1, HOXD9, UBXN10, HABP2, EPHB6, EFNB3, CLPSL2, SORL1,
SYCE1L, PBRM1, HM13, LPIN1, CCDC186, EMC2, RNASE12, SERPINB10, ADAMTS8, PCOLCE2, IGLC2, ORC4, NELFCD, GM2A, TFCP2, GET1, ABRAXAS1, CXXC5, CENPBD1P, CALD1, RPS15, GRM8, ASXL1, CCDC50, KANSL1L,
PGD, SPPL3, PALM2AKAP2, H2AC11, MTSS1, SYF2, ZXDC, NCBP2L, APOE, HPN, NICN1, CKAP5, PPIF, ANKHD1-EIF4EBP3, TSC2, SPACA6, ABCA1, CHRNA7, VTA1, CCT8, SLC6A19, PREPL, FMNL1, COPB2, RAET1E,
CSNK2A2, CHCHD7, C6orf89, ZNF726, VEGFB, TMT1A, SPTBN4, DENND4B, SH2D6, ZNF429, TAGLN2, CASKIN1, FMNL3, NRCAM, MYOZ1, BDH1, IGFBP6, FAM24A, HOXA4, APMAP, PLOD3, SUPT5H, CD93, NT5M, ILRUN,
CROT, RGS17, FGF12, LRRC14, LRRCC1, BIN2, NKX3-2, HNRNPUL2, WBP2, PATJ, CACNG7, VAMP1, GRIK3, MGA, ATL1, FHIP1B, CAPNS1, PCDHB13, EWSR1, TMEM64, LMNTD2, C8orf58, CMBL, GNG3, KMT2A,
MFHAS1, RND3, ACOX2, CCT4, DYRK1A, FGF19, BORCS5, NWD2, MITD1, SPCS2, UCP2, ARHGAP39, ZNF160, RRAD, MIOS, MXI1, AP4E1, PLBD2, RPGRIP1L, TM2D2, HCAR1, LURAP1L, LBR, ELAVL1, DYNC2H1,
NDRG2, MED22, UBASH3A, RABEP2, PHLPP1, DPP9, IL20, RTN4RL2, SUZ12, TRMT13, CKAP2, ZNF354C, HOXA2, RFNG, GINS2, PCDHGB4, DOLK, BRAP, INTS4, LETM2, C8orf76, AEBP1, RPL26L1, C8orf34, CTNND1,
YAF2, PGAP2, RNF111, CHMP1A, RPL23, ARHGAP42, ABLIM2, CCDC63, ITM2B, ZDHHC18, ZNF830, CES2, EIF4E1B, GCLM, RASAL3, DNAJC7, TOLLIP, SOX9, VGLL3, RPL21, GKAP1, HENMT1, FAM120C, MICALL1, PDCD2L,
LRRC10B, SUSD6, TMEM43, ACSM2B, XIRP1, VPS72, ARMC9, INSR, IGF2, GADD45GIP1, TEAD4, TRIM34, MEX3C, PSD2, NT5C2, LDAF1, CD52, RPL12, GSPT1, RERGL, SPC24, GPATCH3, RTTN, PRKD2, DLGAP1,
MEGF8, CIPC, UNC5B, CHMP3, GPATCH2, UCK1, ZSWIM7, TRPM8, FAAH2, CDK5RAP1, SLC23A2, ALK, BEND6, PPP2R5E, ANKRD33, USP12, DPF1, KCTD17, C6orf132, GVQW3, CCNE2, DYNLT3, FKTN, ENPP1, NAA16,
TRMT11, FPGS, PGBD3, HSPB1, LCOR, ESYT3, DDX52, SCML2, SORCS3, PPID, ZG16B, GRAMD2A, CYP2A6, CDC16, LMAN2L, LTO1, TMEM106B, LNPK, COBLL1, ARHGAP23, TMEM74, RICTOR, MPZL3, TAF1, MOB1A,
P2RX1, AZI2, MAP4K3, DZIP1L, HCN3, YJEFN3, LARP6, BBS5, PXMP4, CHP2, ZBTB8A, ZKSCAN1, TSTD3P, PKD1L1, POLR3H, BCAP29, ARHGEF12, MXD1, TRIM29, MRS2, RUNX3, BRMS1L, TMEM215, WDR75, COL4A6,
RHOU, OSBPL7, ZNF740, ADGRE2, MYL4, NFKBID, ZFP64, METTL1, RBBP4, B4GALT6, TAF6, MXRA7, PIM3, DKC1, CNPPD1, CSNK2A1, BRIP1, PPP3CA, GK2, TTPA, TTC13, UNC80, CNDP2, NTPCR, TBC1D2B,
DLG2, ST6GALNAC5, CWC25, GNB4, LRTOMT, CLTB, KRTAP10-5, SAA2, CSHL1, CEP135, TTLL8, MLH1, SRPX, EYA1, ZFYVE26, BEND7, WNT5A, JAG1, C5orf67, TTC9B, BMP8B, RNASEH1, LSAMP, ACOT7, ADORA2B,
PNO1, ELL2, ARL5A, ASH2L, ZNF267, SEC61A1, KIF3C, MED13L, DUOXA1, PHF11, WDR11, SAMM50, PEBP4, SLC25A17, RERE, ARHGAP31, NICOL1, MRPL1, SIAH1, SUSD5, ZNF181, BABAM2, LNX2, SENP7, ZNF501,
YIPF6, CDAN1, ETNK2, TKT, NUDT22, GTF2A2, CCDC194, DNAJC27, ZNF668, AHSA1, PAQR5, KRT28, KLHL41, PLCXD3, SCRIB, GOLGA6L7, CXCL3, DUSP7, CACNB3, PBXIP1, HDAC6, CLASP2, FAM240B, PROSER1, TNKS,
PCSK1N, PCDHGA2, TENT5C, MYO1C, ABHD15, TRAF6, USP16, MIER1, RASSF1, KCNK12, DCAF12, ZNF292, SLC22A4, ADAM29, NANOS3, MDGA1, EPM2A, RNF41, GSAP, KYAT3, TRIM6, RSAD1, FAM219B, MYOC, SLC16A9,
ORAI2, TXNIP, SLC26A2, ACSS3, ZFR2, NRAP, SFXN1, SCUBE2, RAP1A, ITPRID1, EIF3K, S100A16, CFH, ZNF684, CNPY3, CREB3L2, LUZP2, TBC1D9, MTERF2, CTDP1, EFHC2, TBC1D19, AK4, MINK1, GPR37,
ARHGEF18, LRRC4, RTN3, PAM, ANKRD34B, RNF144B, STK40, TM7SF3, STX2, ACP1, ARID1A, SLC9A3, LDLRAD3, GDF5, HNRNPH1, KAT5, PLEKHG3, CBLN2, VWC2, PLEKHN1, NXNL2, LYRM7, HBM, KIAA0232, TMEM52,
HNRNPAB, SLC31A2, CFAP97, DOCK3, MALRD1, H2BC26, CCDC88A, SH2B1, FHIP2B, TPCN1, GNL3L, PEF1, GSPT2, RNF152, CLASP1, OLFM3, TNNI3K, ZNF701, BCAS3, BORCS8, CHST8, ZNF790, TLCD1, LEPROTL1, AACS,
EDEM1, SSTR5, ZFAND6, LOC102724594, AKT3, HPDL, RAB11B, PIKFYVE, TACC3, NYAP1, CFAP119, PSMC1, LBHD1, SECISBP2L, RAD51C, SLITRK5, KATNB1, SSMEM1, MMP23B, ZMAT4, TTC33, SPAST, FAM181B, F2, TIMM17A,
LRRC24, CARMIL2, GLUL, HARBI1, SSB, GADD45B, TGIF1, ACTG2, ATP5MF, CFB, SULT1A2, CRCP, MIX23, RNF122, POLR1D, ASB10, GSTM2, RASGEF1C, RGL3, PSRC1, ANKRD13C-DT, ADAM19, DSCR8, SSTR2, CELF2,
CACNA1I, EHD2, TRIM50, FAM180B, MAPK14, DNAH2, RAB25, DDX5, SYN1, ISLR, BOLA1, DNAJC6, DEDD, ATP8B4, TCP1, CEACAM1, ZCCHC8, TNNC2, IGHV1OR21-1, POF1B, CCDC170, MYO10, ABHD6, NKTR, SLFN12,
SULF2, SENP3, KCNH1, RFC4, CD80, MCMDC2, OPN3, PLEKHG1, ITGB8, TMEM150A, CP, TEX54, CCT7, PCDHA8, SRGAP1, FAM120AOS, ANKUB1, FJX1, MIS18BP1, ZNF300, ARMH3, ANAPC16, PRKCA, TRAF5, EXOC6B,
TEDC2, PHC3, TLN2, SGK1, CALML5, ACIN1, NRG1, RASL10B, THUMPD3, FAM13B, SLC36A2, SSU72, SUPT4H1, ZNF513, RFX8, NUFIP1, UQCRH, ALS2, LCN10, PIH1D2, SOCS6, WFIKKN1, KSR1, SH2D3C, DGAT2,
PCDHGA6, AASDH, IL22RA1, EGR3, TMEM50A, HFM1, TASOR, CACNA1H, ERCC1, UBE4A, ARPIN, CDK5RAP2, FIBCD1, TMEM37, FOXQ1, SOSTDC1, ARHGEF17, RIOK2, ABCD3, MAN1A1, RAB34, TM7SF2, DGAT1, SYT3, TMEM17,
TRIB1, WNT2B, SLC9A1, ZNF44, NOB1, PDLIM7, AGAP1, GSX2, GPR20, HIF3A, PIGC, TIGD2, SMARCD3, ANKMY1, TUBA1C, STYX, NHLRC4, KLHL6, CRHR1, PBDC1, TIGD6, SLC35D1, CCNG2, AP3B2, CAMSAP3,
METTL25B, ADCY2, NSD3, ANKRD39, TEDC1, TMEM204, NCOA7, RAE1, COMMD10, COL12A1, HRC, VWA3B, CCT5, FOLR3, ARSD, ZNF155, SOHLH2, MTRES1, CCN3, MOCS3, KBTBD2, KL, RABIF, TMEM151A, ALDH1L1,
PCGF3, MRE11, CNTRL, LYAR, CFAP300, MYRIP, MRPS22, DRC9, BBIP1, REV3L, NTSR1, NFKBIZ, ACADSB, SCN8A, CDK10, PSMC5, MRPL43, ADGRF5, RNASE11, CFAP95, HEMK1, RNASEK, BACH2, BROX, SERBP1,
OGT, AFMID, RBM22, LETM1, MCM3, CDC25C, LRPAP1, RALGPS2, TMEM62, ZNF200, MYEF2, AEBP2, OLA1, KDM4A, RPL13, TNFSF15, CEP57L1, DBF4B, GAD1, CEACAM8, MMAB, POLR2A, CAPG, CEMP1, UBE2Z,
GPR162, UAP1L1, SLC25A27, IFTAP, PITX1, SMC5, SLFN5, CSMD2, RPL39, HIVEP2, CHP1, SLC35G6, FAM177A1, TBX1, NECAB2, RBMS2, KLK13, IPO11, DNASE1L1, ATP6V1G2, ABCC8, TRIM16, MRPL51, ZSCAN20, STXBP3,
IRF6, IGDCC3, ACOT1, FBXO32, ZNF431, GSE1, CAPZA2, TRAF3, DLGAP3, EIF3G, BAZ2A, DNAH9, EDN3, PPAT, TMEM184B, ALG13, ANO9, TRNAU1AP, PDE6B, GRIK2, H2AC18, FBN3, PDE7B, OAZ2, PRR14L,
MEIOSIN, RBM34, ADCY4, VTN, RGS4, PMFBP1, ACAD8, RALGAPA1, CCDC124, COL6A3, POM121C, OPN5, FAABTP, TIPE1, ATG12, AIDA, RING1, MTSS2, GFOD2, UFC1, SRFBP1, POFUT3, CASC3, ROBO4, NDST3,
RASSF7, RUFY3, HNRNPA2B1, MITF, FDFT1, HMX2, SCAMP2, MRPS5, ZNF382, HIC1, SPOCK2, ELOVL3, TAF7, PHF3, NLRP3, RNF227, PTMA, USP6NL, EVC2, DNM1, STEAP1B, BSN, MYMK, CCDC15, ISL1,
DBX2, ANKRD29, SLC45A3, LORICRIN, INO80D, MRPL42, ZNF462, FOXO1, COLGALT1, DDX10, NAA30, CT62, NSRP1, COX11, EZH1, NFATC3, NUDT8, WIPF1, ZFAND3, PPIG, UFSP1, ACSL1, SP100, ABCA3, NMNAT3,
ARL4C, FAM241B, AP3D1, IPO4, LEMD3, CRPPA, LIG1, GRB2, MPZL1, ACHE, TEAD1, PLXNB2, RPP25L, GPS2, PPP1R27, COL4A3, CORO6, MRC2, GPR137, PEX39, TMEM186, MDH1B, CSF2, SBF2, DHCR7,
ASAP1, ZSCAN21, CST2, RBM4B, BTNL9, MYO9B, PTX3, PARK7, HEY2, GEMIN4, ARMCX1, RBMS3, NDUFA9, SLC48A1, BEX3, RSU1, AGPAT5, HAS3, TMEM191C, EXO1, EGF, PGAM2, IL17B, CHGB, UBE2H,
STAT5A, ZFX, KDM2B, MRPL3, FGF1, SOWAHB, MRPL57, NOP56, LY75, RPA3, DBNL, HYLS1, NTN4, ZSCAN32, SMARCD1, SBNO1, SETD2, CHSY3, MPDZ, F3, SLC9A8, DNAH7, ADM5, SH2D2A, TRAPPC6A,
CD300LB, NRN1, ABCB8, SGPL1, C15orf62, JUNB, MFN2, C4BPB, LACC1, PSME1, SAT2, KAT7, NPPB, GRAMD4, FBXO15, ZNF134, TNFAIP1, SERINC5, CIMAP1B, NUTF2, PARP15, ANKRD36, RFTN1, RFC2, SEPTIN9,
NUDCD1, CST9, EFR3A, MICAL2, LMTK1, GPT2, SCD5, GRIK5, COX6B1, ELMO1, TOB2, NHLRC3, MCIDAS, KCTD12, GART, PRKAA1, DNAJB14, CNTN4, TUBGCP3, GALNT17, CREBBP, SYT13, SLC35F5, SPEM1, STPG2,
PSMA3, PRELID2, PTDSS1, GPN3, NIPAL3, ZUP1, ACTR3C, DAGLA, GRSF1, PYY, TRANK1, CCSER1, DTNB, AZGP1, PLPPR1, TP53INP2, C1R, STBD1, ANKRD20A4P, MMADHC, PDK1, DGKI, HAUS1, RDH13, PTRHD1,
ZBTB14, THTPA, MED20, MAP1B, RHBDF1, ZNF574, FLT3LG, MORN4, NPDC1, FKBP14, FUT5, PPP1R3E, ZBED4, RPS27, SIM2, DNPH1, GFPT2, CRIPT, GSS, NIM1K, ANGPTL6, CAMP, DCPH1, CNN1, HPGD,
KLF10, TRMO, FOXL2, ADGRL3, SPMIP4, TBK1, BDP1, ZNF530, FAM222B, IGKV6D-41, NAGS, CETN3, EDN2, PTCD1, SMIM5, PLXNA1, SLC25A16, ZNF799, DSP, NFIB, MRPL19, PRDM4, DENND2C, APOL2, RAB11FIP3,
VMAC, COPS2, CGB2, RPH3AL, CHRNB4, CIDEB, TFEB, GMCL1, PLBD1, DEPTOR, CDCA5, COMMD1, VPS25, DYNLT2, GPR150, TRIM65, BCAR1, LKAAEAR1, SEPSECS, COG6, MYO6, CHST9, IVNS1ABP, NDUFA8, ADAM15,
MYCBP, ZW10, SNRPC, TUBA1A, ANK2, SH3BP2, THAP4, ETS2, PLCXD1, ERC2, LARGE1, CORO2B, MT1F, MYO1B, RNF44, SLTM, SPMIP5, CRP, SLC25A36, IGFALS, HBS1L, PARG, LRRC71, USP5, IL17RC,
GNE, EXT1, LEMD1, PHF24, GLMN, RAF1, CD37, UBE2Q2P16, PON3, TMEM255B, VIM, MREG, PCSK9, GPX1, TMEM214, DDIAS, CD69, HILPDA, AGR2, SEMA6C, DRAP1, TMEM248, PHF20, DSC3, NR1H3,
PAFAH1B1, TRAV18, MARVELD2, RTN4RL1, ZNF467, TIGD7, CHML, ZNF142, GPR161, RAB1A, FAM135A, PKIB, NBN, INPP5B, VEZT, ODF2L, C1QA, BCKDHB, KCNA1, MND1, SHFL, RABGAP1, PFKFB2, MRPS14, IFT122,
HIRA, FBXO3, SMIM7, TMPRSS7, NUDT21, ARRB1, KIF17, SOCS2, HEY1, HMCES, NDUFA10, YPEL1, C2orf69, NUDT4, BUD31, CHRNE, BRD3OS, NOL7, SMYD5, FAAP24, FSBP, GPR137B, SPRYD7, ANKRD55, SCOC,
ZNF483, ZNF20, ZBTB26, CHMP2A, RAP1GDS1, P2RX5, KMT2C, TTC3, FADD, RPLP0, FAIM2, GTF2H2C, DTD2, TG, C1QTNF1, PHC1, TEX48, TTC9C, POP7, ALG10B, BACE1, RPAP2, LIPT1, TWNK, TMEM250,
TM2D3, NOD1, TMEM72, ANKRD13C, SNTA1, FOXRED1, FAM217A, HADH, CMC4, ACOT2, IL5, CNBP, CAND1, PLA2G12A, HS3ST5, ARTN, LLGL1, PANX2, SPOCK1, PRKCG, GGA1, KLHL23, ARNT2, CATSPERT, NUP62,
SPART, KCTD2, C5orf22, RGS2, WDR91, OXTR, NFIA, NDUFAF8, SYT12, TRPM7, SFT2D1, PRXL2A, SLC43A1, DNAJC16, KRTAP2-3, PPP1R15A, SMPD2, PRR7, SLC30A6, ULK2, FUT9, ANTXR2, CSNK1G2, ALG3, OTUD7B,
DHX30, CDKN2D, NDUFAF1, MEX3D, CCDC32, NLGN2, HSD11B1, EIF2A, ERMAP, SNRPD2, TOM1, ATP6V1G2-DDX39B, OR51D1, EIF1AX, HACD3, METTL17, ASXL2, TMEM232, ECT2, UBE2D2, PVRIG, TCTA, PSMG2, IFRD2, NIT2,
ZNF860, CDX2, TRIL, SORT1, RSPH3, SLC39A6, SIN3B, ZMIZ1, IL13RA1, AIFM1, MFAP3L, RINL, COMMD9, PRR34, POLR3E, PTPN23, EFCC1, RIN2, C3orf18, SEMA5A, EBP, NDUFB9, FAM32A, CCDC25, LIN7A,
SKIC3, HNRNPM, C2, GTF3C3, TRAM1L1, ZNF579, ATP6V1E1, MALSU1, THRB, AFAP1L2, ALG10, HNRNPF, C9orf152, RBBP6, RPL3L, VPS53, POLE, ARL11, DHRS3, TMC6, TXNDC2, MYH10, NUSAP1, ADPRHL1, ARHGEF35,
ACAA2, FUNDC1, R3HDM2, KRT75, RPS27A, ATPAF1, DDIT3, ZNF24, HID1, MTHFD1L, ARL2BP, PCDHB12, HSPA5, TOX4, HES4, KLHL42, PHLDA2, DUSP14, SKI, RABAC1, MAGI3, RARB, STARD3NL, VANGL2, PDCD7,
YWHAB, TRIM16L, PMEPA1, OGDHL, SPTBN1, ETV2, RHEBL1, EIF3A, YWHAZ, GNPTG, ATP6V1B1, LMBRD2, SURF2, PHRF1, TBCA, WBP1, ISCA2, STAMBP, ADARB2, GTF2E1, PNMA1, TSLP, NTMT1, ALOX5AP, HACE1,
PTCHD1, PCNP, PPM1A, PRPF40B, CABCOCO1, DHDH, SUPT16H, MRPL4, ATP8A2, CD68, TCERG1, PRRC2A, ZNF800, TMSB15B, CRYM, ZFP42, SMIM36, MAN2C1, CEP164, SAMD12, RCE1, SHANK3, RGS19, TMEM132A, ZNF514,
NNT, MRNIP, RAB36, ARHGEF10, NBPF1, SOX2, MATN3, BCL2L11, WIPI2, CDK1, MCRIP1, DCDC2, IGLV4-60, MCUR1, SNX30, IRF3, STEAP1, TRIM71, IFITM10, ARMCX6, UPK1A, RBMS1, RFX6, DNAJB6, REXO4,
KCNIP3, ATG16L1, PCDHB4, FAM47C, NEXN, FAM171A1, TLE1, CCDC28B, REC8, ZNF280B, PGBD4, DYNLRB2, TBX20, ZNF546, OGG1, FGFR2, DMGDH, COQ2, SERTAD2, TTPAL, CAPN2, RIOK3, TMEM100, UBR3, MPHOSPH10,
PSPN, FILIP1L, POM121L2, MEGF9, CES4A, DAP, FAM53A, SP9, TRBV5-4, ZNF114, BRD9, LPCAT2, PICALM, ZNF14, ID3, PIK3IP1, CUZD1, SEC24A, PUM1, PIK3CB, LSS, MED26, ZNF135, KCNQ4, ZDHHC5,
IL6R, PTPDC1, VCAN, IRX1, GBX2, SLC25A34, RNF115, GINS3, ITPRIP, REPS2, RRM1, NYX, CHST11, EEFSEC, GALNT7, TNNT3, RBMXL2, GCC1, SERF2, AK3, ABCA2, AFG2B, HEATR6, POLD1, ITLN2,
CALU, POLR1H, SGSM2, MTCL1, RAP1GAP2, HERC5, MAN2A1, TRBJ2-2, HOOK2, KATNAL2, PRPSAP1, ST8SIA4, PEX5, KIAA1328, RBMX, MAP3K21, RHPN2, TECPR1, GPX7, NF2, CIAO2A, FIG4, P4HA1, ERAL1, AOC2,
MYOD1, SPAG4, S100A12, HAPSTR1, UBAC1, BEST4, OCC1, BASP1, CLIP2, CENPT, REG4, EHMT2, RPL18, MUS81, SPINK1, ATP13A2, IP6K1, TET3, PPP2R2A, SCAF8, SURF4, CARD9, IL20RA, STX6, NME4,
SMARCAD1, JADE1, RBM23, EGFLAM, CREBL2, TIMM8A, ANKIB1, STK32B, KANTR, PJA1, SEPTIN5, CHST3, SNX8, SYK, CIC, EIF4EBP3, TXN2, WDR33, DEFB116, SPIN4, DHX40, FZD8, CSTF1, BTC, CCDC125,
TRIM46, MACIR, IMP4, ACTBL2, NACC1, MYH14, TAF2, URGCP-MRPS24, FAM81B, MS4A15, IKZF1, GABRB3, TUNAR, CIAO2B, TEKT3, RGS7, ATF7IP, CLCN5, SKIC2, MOGS, PDCL, TMEM175, BMPR2, CWC27, TSC22D1,
MRPL37, DYRK2, SIX3, ING3, VKORC1L1, ZNF551, BPTF, RRAGC, ARHGAP29, DNAJC22, IFITM5, SNX2, HMGA2, HLA-F, ZNF594, CATSPERE, RFX3, ARL3, ARRDC3, KARS1, PYCARD, PLA2G15, C3orf80, GRM4, BLMH,
KCTD11, RIC3, ENY2, TRIM24, CST3, SOWAHA, SYNGR3, IDI1, DNAJA2, SLC25A32, JPH4, WDR6, ZNF521, WSCD2, PNMA2, PPARD, AJUBA, ZMPSTE24, LDHC, SLC1A5, INTS2, C8orf48, CTCFL, TMEM268, CNIH4,
NDNF, IMP3, PTGFR, ERLEC1, ACP7, MCRIP2, SLF2, ITGA7, EFNA4, MAB21L1, C7orf57, ATP6V1A, KIF5C, SERPINF1, ST8SIA2, GLCE, DYDC1, AHR, PRPF18, PAQR6, TSSC4, ERH, AAGAB, RASSF2, ELMOD3,
MTFR1L, DXO, EHMT1, PSPH, ALKBH6, GPANK1, MAGIX, PLCD3, OR52E4, PTPRCAP, C9, DDX19A, ADAD2, CIMIP1, MGAT2, ATG4C, SOWAHC, CIAPIN1, TCN2, GLI1, ZDHHC17, PPP2R1A, EEF1E1-BLOC1S5, ZNF688, RFX1,
TTC38, GRPEL2, SMAD1, RASSF10, IFT20, SLCO2A1, HAUS6, GLYATL2, ZNF84, SLC1A2, MIMS2, POLDIP3, NOC4L, DBT, BUD23, HFE, LHX5, NTF4, COL2A1, SRD5A2, FAM131A, IFNGR1, SLC22A2, GPR146, IRX5,
DPH1, CBX4, LAT2, MOGAT3, TPBGL, POR, VAMP4, MBOAT1, TRAFD1, ZNF480, VPS28, HPSE, C1orf174, FGF4, MYL6, PTCD2, CPA1, AGA, DDA1, TRIM5, KIF18A, RAB38, MSTO1, LHX1, RRP1,
H1-10, CAMK1, CLEC7A, SRCIN1, CBLB, SLC7A6OS, MED17, ASB5, PLCB3, SUFU, C2orf15, GGT6, CFAP20, SPMAP2, TEP1, LMBR1, SEMA4A, TINF2, PRNP, FAM110B, SNX13, BLVRB, FAM221B, SP2, RPL6,
IRF8, MAMDC4, OCEL1, ZMYM2, ALKAL2, LCA5, ANXA1, DIMT1, WNT5B, PIGO, SCARA5, BLOC1S2, ZGPAT, PORCN, PIGM, C2orf68, TUBA8, DCHS1, SNRNP25, HAS2, BCAM, ATP6V1C1, BAZ2B, MNX1, MYNN,
ZNF436, RAD51D, AXIN1, GDF15, CLMP, TMEM176A, ACVRL1, CDKL1, NSMCE1, PANK3, TPD52L2, DOCK8, C15orf40, CDC37, SNX19, BOK, TUBB8, IRF7, SLC44A4, BRINP2, SLC13A3, POLI, MAGEC2, UBE3D, UTP3,
MYO1G, TDH, API5, VAPB, GPX8, TMEM185A, PHLDA1, TLR2, RACGAP1, ARID3A, MBD1, CHST14, ARF4, DCPS, JKAMP, KLF1, PCDHGA7, GATA5, GABRB1, KIF1A, MOSPD2, NFU1, JPT2, VPS4B, PCDHGA5,
TBC1D23, MSH5, GTPBP6, YWHAQ, ZYX, ACTR3, CALCOCO1, PSEN1, DIDO1, SPATA6L, METTL15, EID2B, CA11, RPL36, ACAA1, CABIN1, EXOSC1, XRCC4, GALNS, ANKRD11, MED9, UPK3B, RBM12, DRD2, SYNGR1,
SUCLG2, HTR1D, WASF2, GTPBP4, ZNF571, ZMYND19, PPP2R3B, GALR2, C17orf58, SLC7A11, AGER, TERF1, GABRA3, DESI1, METTL8, ETFA, ATP6V0A1, PLAU, RCC1, PLEKHG4, CLCN3, COPS4, SHOX2, TMEM163, BKGD,
BGN, TXLNA, XRCC3, SACK1H, NADK, POT1, PPM1E, GNG10, ARHGDIA, IMPA2, FBXO10, CLTCL1, HLA-A, OR7G2, STRADA, CCDC62, RGS9BP, FBXO27, CCDC24, TTLL6, CDH6, NKX2-2, HELB, COXFA4L3, UBE2A,
CCR1, CASP1, TMEM168, MSL1, PLEKHM1, NUDT13, TIMP1, PASK, NUDT15, CCDC30, CD3G, TBX10, WWC3, SOAT1, IGFLR1, PTPMT1, FRMPD4, SFPQ, UPF2, AGBL5, PEPD, GMEB2, TRUB2, PAK5, KCTD15,
TAFA3, ZNF182, CAP2, CACNG5, TMEM267, MANSC4, CLIC4, TEX44, ABCG1, MYL6B, SPOCK3, HERC6, SAAL1, CHST7, TMEM87B, NPAS4, CPOX, SHF, SVIL, ITK, RDH11, AGL, ZC3H4, IL15, JADE3,
BHLHE22, HOXC13, ZNF426, ZSCAN10, TRAV13-2, UNC119, ELP5, C1orf35, DNAJB13, PCDHA2, NR1D1, CACFD1, VPS18, ABCC10, ASB1, BCAN, OR6C2, ACE2, SGO1, FKBP15, C1GALT1C1L, TMEM178B, ZNF98, GHRH, NCOA2,
KIF23, LDB3, MELTF, NCAPH2, GLS2, KIF20A, RSBN1, SOX15, ZNF90, GPR75, PAXBP1, STRN4, AP1B1, PTER, ZMYND11, CYP7B1, CPA3, MLF2, PDHB, QRICH2, CNKSR3, CARS2, KMT2E, MKLN1, POMC,
TRIM13, LYNX1, CCDC9B, ZNF785, C20orf144, AMN1, TMEM139, EPHA2, AHCYL2, HOOK3, S100Z, AGBL4, ERMN, CTSB, TSPEAR, KCNMB3, SLC15A2, TMEM144, SH3D19, PRR15, CCDC61, DGUOK, KCNC1, GPR78, RITA1,
SH2D5, POPDC2, UBXN4, LDOC1, IL36RN, RNGTT, CCDC117, MLLT1, GALNTL5, ABCC1, HK2, CIMAP1C, COL18A1, C20orf141, SLC45A1, CACTIN, RRS1, LCK, MOSPD3, GNG2, PDE8A, ZBTB1, MPP1, TMEM275, DLGAP4,
LIMCH1, ECD, RYR2, ITCH, GCLC, RUMY2, SCN1A, NMD3, GFRA3, VSIG8, SLURP2, NOL6, ARHGAP11A, ZSCAN23, ESS2, GRAMD2B, MAPK1IP1L, LACTB, RIPPLY1, RAB31, DCDC2B, RPL5, TMEM184C, ITGAV, MKKS,
DNAJC3, NSD1, ALG8, CPSF3, USP49, PARP4, PDSS1, RPL34, LHFPL5, TCEAL9, GPR137C, FKBP6, RCC1L, PTPRH, BRINP1, WDR43, NIPSNAP3A, SACK1C, SOHLH1, POLDIP2, CEP131, PXN, ZBTB6, ELFN1, P2RY8,
STX8, CCDC80, CENPE, H3C15, LOC730098, MPZL2, SPOPL, SAMD4A, TRMU, LIFR, CLDN8, TMEM183A, TTC1, XCR1, DUSP11, MED23, TOR3A, MAT2B, ISL2, AK2, RAB24, CRYBA2, REL, BAIAP2L2, LASP1,
IGF2BP1, LMO1, OAZ1, MDH1, CD180, ZNF502, GPR21, CD55, PRSS21, ADCY1, PKP2, TMEM208, CKAP4, AP1S3, STOM, MRPS34, CPLX3, RHOF, PLIN3, LCORL, WNT11, NCF4, RRBP1, RESP18, ARHGAP18,
USP40, PCDHGA3, RMDN1, PCDH17, COMMD4, ZNF503, TLDC2, RHBDD1, CSPP1, CHAT, RAPGEF3, RFXAP, HIBCH, ZCCHC2, CDK5, CRLS1, CUL1, TEX30, ZNF670, RGL2, CTSC, CRIPAK, RAVER1, COA5, NGLY1,
G3BP2, DSCAM, PDXP, YBEY, FAM169A, TENT2, TMEM120B, HOXD8, SHARPIN, FLRT2, PLD5, RHBDL2, HNRNPC, LDB1, GALK2, PCDH10, TEX22, PRP4K, WNK2, ALOX12, MZT2A, SLC4A5, BTRC, FAM131C, RABGAP1L,
NAALADL2, DDX41, SYNPO, TNNC1, NFRKB, OR2AG2, TKTL2, CLK3, DDX54, SAMD4B, GATAD2B, FDXACB1, ACTR10, TXLNB, COX14, MZT1, PLXNB1, EPRS1, ZFYVE21, PI4K2B, SLAIN2, GTF2H5, TMC5, CFAP47, RPS15A,
KRT86, PSMD5, ZNF777, TGFBI, VPS26B, SAXO1, MT1E, ADORA2A, PSORS1C1, KLC2, TRIM45, MTCL2, KBTBD11, ZNF285, EXOSC9, BCAT2, IFI27L1, LINGO1, ZFPL1, ELMOD2, LAMB2, ACOT8, COL8A1, PLAC9, TLCD2,
PEX11B, BMP7, RSAD2, FZD5, CXCL8, ATOX1, LYSET, LCMT2, FBXW11, LAPTM4A, TRGV5, DSCAML1, KDM5A, SOX18, ANO3, KLRK1, CFAP69, LTB4R, URM1, MAGEF1, CD160, ETV6, KLK8, MTRF1L, CWF19L2,
TIAM1, MAP3K4, SVBP, B4GALT3, MRPS35, C19orf81, SPINT1, FOXE1, NRP1, UNC50, SP4, BLTP3A, APOC3, PCLAF, FAM53B, CWF19L1, IMPG1, CRABP1, NOC2L, DGCR6L, ZNF750, TP53, BAK1, H2BC14, PPP1R14B,
EAF1, ZNF888, MYADM, MINDY4B, TRMT1L, RUVBL2, MYO19, ZNF263, C16orf90, HNRNPH2, SHB, CENPL, CAPN13, WNT6, AFG3L2, SMIM29, CEACAM7, UTP11, FAM117B, BCL7A, INTS15, FAM228A, EZH2, ZNF717, ARMC2,
PTPRF, SLC38A2, GDI2, DUT, INO80B-WBP1, CD24, CCNA2, SLC25A5, ISY1, PRKRIP1, KIF13A, GRHL1, DMAC2, RDX, DNAH10, KIF20B, TOMM70, RPIA, SCN2A, LOC100505841, PPP4R3B, ASB13, EGLN3, CBLN4, DHRS9,
ZC3HAV1L, CEP15, NRXN2, DLX3, NPB, SMIM14, LDLRAP1, TAX1BP1, DGCR2, ZFTRAF1, TIMM13, INSC, SDCBP, TMBIM4, RUVBL1, DRGX, SLC71A1, HOXA10, CSF2RB, KBTBD12, TREX1, RB1CC1, NCCRP1, IL12RB1, ERAP1,
TRAK2, AMER1, HMX1, FAM178B, ATP2C1, MTHFS, RPS29, GLO1, VCF2, ZNF511, POLR3G, COMMD2, UBQLN2, PNPT1, TRGV1, WNT7A, CEP20, OPN4, GUSB, MRPL17, ARF6, FLVCR2, SLC38A12, GNG12, PSMD4,
CCDC148, FAM149B1, ATP6V0B, TIGD3, ZNF529, YPEL5, ARMC12, RNF10, ZNF70, CA7, GOLGA7, PPP1R10, SARDH, MANEA, COTL1, ZNF836, PPP1R12A, ARHGEF38, KLRG1, FAM227A, RNF8, MET, PID1, TAOK2, LGI4,
PRR36, IFRD1, BEAN1, PDHX, ZNF630, SLC46A1, GOPC, NDUFB10, CGNL1, FEN1, TMEM219, PDZK1IP1, NUDT16, TMEM187, ALOX12B, ZNF318, APAF1, ADAMTS12, TSLIG3A, CORO1C, MRPS11, USP32, FOSL1, TEKT2, TAF8,
H2BC17, TRDV3, PRR5L, TRAPPC11, SETD1A, ERVK3-1, LOC645967, B4GALT1, VIP, COL19A1, TIGD5, MYH7B, SSBP1, PHF1, MAN2B1, CHCHD6, NDUFS3, SMC1B, RADIL, EPHX2, SPATA2L, CTNNB1, MYG1, SF3A1, HMGN5,
TSHZ1, NRP2, ERBB2, CA14, OSTC, ZNF557, EMID1, H2AZ1, TMEM231, DHRS7B, PRDM5, MALL, MAST1, NUDT9, GGN, CCDC85A, ADIRF, YWHAE, GLIPR1L2, ARMC3, CLDN11, ELAVL4, PANX1, TRIM44, ANKRD30A,
C1orf53, VAV3, TTC39A, FZD1, ZC3H12C, LSM1, HORMAD2, C19orf84, LSR, FLNC, KIRREL3, NOAZFP, ANO5, CATIP, RBM4, PVALEF, KLHL8, MYLIP, POLH, PRELP, PAXX, RTL5, LALBA, PRR25, HECTD2,
NUDT3, TAF4B, MAML1, TUT4, RNF34, SLC25A2, FAT2, FXR1, TDRD5, BMI1, SLC6A2, DYRK1B, ZNF804A, SLC12A8, HSP90AA1, TUBA4B, AP3B1, ITGA5, KPNA2, TOMM5, CATSPER1, SART3, ZNF484, SYNPR, ZMYM4,
ECHS1, BTG1, TCEAL4, SNRNP40, DPH5, SPINDOC, EXPH5, TUBD1, UBE3B, SAC3D1, CCDC149, KLHDC3, SLC16A10, ITPR3, ARHGDIG, AREG, MBOAT7, TTC31, TRMT2B, CAMKK1, SLC6A7, PEX7, GCA, SNURF, KLF2
